Organism: Homo sapiens
Source: Enrichr library DSigDB
Set type: genes related to a drug: targets, kinase assay hits, perturbation signatures and literature links
Resource: http://tanlab.ucdenver.edu/DSigDB/DSigDBv1.0/

Genes (12):
- NR3C1 (nuclear receptor subfamily 3 group C member 1)
- NFE2L2 (NFE2 like bZIP transcription factor 2)
- TDP1 (tyrosyl-DNA phosphodiesterase 1)
- CYP2C9 (cytochrome P450 family 2 subfamily C member 9)
- CYP2D6 (cytochrome P450 family 2 subfamily D member 6 (gene/pseudogene))
- DRD3 (dopamine receptor D3)
- MAP1LC3A (microtubule associated protein 1 light chain 3 alpha)
- CYP2C19 (cytochrome P450 family 2 subfamily C member 19)
- AR (androgen receptor)
- CFTR (CF transmembrane conductance regulator)
- CYP1A2 (cytochrome P450 family 1 subfamily A member 2)
- ESR1 (estrogen receptor 1)

Set: mestranol TTD 00009212
